# Olfactomedin-like

Organism: Homo sapiens
Source: Harmonizome dataset InterPro Predicted Protein Domain Annotations
Set type: protein domain
Association: protein-protein domain associations by sequence similarity to domain signatures
Measurement: association by computational motif search

Genes (13):
ADGRL1, ADGRL2, ADGRL3, GLDN, MYOC, OLFM1, OLFM2, OLFM3, OLFM4, OLFML1, OLFML2A, OLFML2B, OLFML3

Link: https://www.ebi.ac.uk/interpro/entry/IPR003112
